Organism: Homo sapiens
Source: ChEA3, ARCHS4 co-expression library
Content: the 300 genes whose expression follows the factor's most closely across public RNA-seq samples

Co-expressed genes (300):
GNB1, CIC, ZNF28, ATN1, NFE2L1, BTBD2, ZC3H7B, ATXN7L3, NELFB, CLSTN1, U2AF2, SNRNP70, PRKCSH, SBF1, DNAJB2, TLE5, RPL35AP18, PRRC2A, PRKACA, CCNC, EIF4E, GIT1, MINK1, INTS1, MAP7D1,
PPP1R12C, OCLN, SKI, ADD1, TAOK2, PPP1R9B, CALM3, BAG6, TMEM259, LSM12, MTA1, ZDHHC8, HNRNPUL2, SDF4, CDC42BPB, MAPK8IP3, SDR42E1, DVL1, MPRIP, TVP23B, NUCB1, TOR1AIP2, PLCG1, ZNF358, MAP2K2,
SREBF2, PRPF19, ZNF813, CTDNEP1, HNRNPUL1, CENPB, ZMIZ2, LZTS2, PTPA, PIP5K1C, CD81, PRR12, NEURL4, GDI1, GNB2, CARM1, DCTN1, NACC1, FAM168A, CAPNS1, PBX2, GRINA, TRAF7, MAPK1IP1L, DAB2IP,
PKN1, ACIN1, SCAF1, ARF3, FBXL19, DNAJC5, ERF, MLLT1, SCRIB, HNRNPL, ANAPC2, UPF1, ACAP3, CHMP4B, PATL2, INPPL1, LSM14B, CSNK1A1, TNPO2, CSNK1G2, TMEM209, LENG8, ZNF865, MEGF8, NCOR2,
DCAF15, MXD4, VPS41, GANAB, WDTC1, DAZAP1, ARHGDIA, AEBP2, SPTAN1, UBTF, CHD3, DCAF13, YWHAG, APP, MAP4, AKT1, ZNF345, PRRC2B, KDM5C, NLGN2, SAR1A, SRRM2, GSK3A, UBA1, CLUH,
MTSS2, INO80E, PTMS, EEF2, PABPN1, RNF187, LIN7C, CHP1, ETNK1, DYNLL2, ZNF850, NOP16, COQ10B, ABL1, PKD1, GTF3C1, NDST1, LRP3, PLEKHM2, HDGF, SF1, PTOV1, HNRNPUL2-BSCL2, PPP3R1, UBE2M,
SYNGAP1, MRPL42, AP4S1, ZNF598, MAPK11, DGCR2, PTPN23, ADGRL1, KIF1C, ARHGEF11, ZNF761, TCF23, SEPTIN9, SH3BP5L, PNPLA6, TMX1, B4GALT2, ARFGAP1, REXO1, RAB11FIP3, MOGS, CPSF1, LMF2, ZNF512B, ANKRD52,
ZNF665, MYO18A, LLGL1, PRDX3, CLSTN3, CLCN7, CRTAP, RBM7, INF2, ARHGEF2, TFE3, SUPT6H, MAZ, PFKL, ZFAND3, CUEDC1, PPP1CB, SGSM2, GNAI2, TOM1L2, PLXNB2, YKT6, ZNF320, KLC2, RGPD5,
DNTTIP2, PI4KA, PIK3R2, ARHGEF25, ITPK1, SORBS3, PHACTR2, ABHD17A, BCL2L2, OGFR, CACUL1, FSCN1, TRAV28, FBRS, PPP6R1, TMEM33, HCAR1, DNAJC3, IRF2BP1, AP1S3, SERINC5, ZNF486, ARHGEF17, REPIN1, CYP20A1,
AP2A1, MGAT4B, ZNF768, PHC2, SSRP1, GLYR1, RIOK2, FKBP10, TBL1XR1, DDX5, NDUFV2P1, ZNF675, UBE4A, TLN1, FAM219A, RAB18, UBE2N, EHBP1L1, SAR1B, ATP2A2, NCS1, CTIF, IQSEC1, MAST2, ING3,
SPATA6L, BCL10, STRN4, ZNF787, BSG, TIMM10B, PSMD3, TBC1D9B, USP5, VARS1, ATXN2L, DNM2, CLPTM1, EAF1, PKD1P1, ZNF90, TIMP2, YBX1, KIFC2, TRIM28, APH1A, DGKZ, EIF4G1, FBRSL1, FUS,
NFIX, CNOT9, RAI1, ATP6V0C, ZFP42, FAM221A, SART1, TRIM8, CEP170B, OR7E16P, THRA, ZNF791, SENP3, ZNF765, LAMB2, PCNX3, STMN3, SKP1, EVI5L, SLC25A23, ZNF100, ZBTB47, CPSF7, ZNF891, SYMPK

Transcription factor: ZNF468 (zinc finger protein 468)
